# ATP-dependent DNA damage sensor activity

Organism: Candida dubliniensis CD36
Source: Gene Ontology annotations
Aspect: molecular function
Evidence codes: IEA electronic annotation

A molecule that recognises toxic DNA structures, and initiates a signaling response, driven by ATP hydrolysis.

Genes annotated directly: enables, IEA (9):
CD36_29420, CD36_42680, MLH1, MLH3, MSH2, MSH3, MSH4, MSH6, PMS1

Identifier: GO:0140664
Synonyms: ATP-dependent DNA damage sensing activity
Parent terms: is a ATP-dependent activity, acting on DNA; is a DNA damage sensor activity
